Organism: Homo sapiens
Source: Harmonizome dataset Pathway Commons Protein-Protein Interactions
Set type: interacting protein
Association: protein-protein associations from low-throughput or high-throughput protein-protein interaction data
Measurement: association by data aggregation

Genes (1):
APP

Set: IL26
interleukin 26. This gene was identified by its overexpression specifically in herpesvirus samimiri-transformed T cells. The encoded protein is a member of the IL10 family of cytokines. It is a secreted protein and may function as a homodimer. This protein is thought to contribute to the transformed phenotype of T cells after infection by herpesvirus samimiri. [provided by RefSeq, Jul 2008] (NCBI Entrez Gene Database, 55801)
Link: http://www.ncbi.nlm.nih.gov/gene/55801
